Organism: Mus musculus
Source: Gene Ontology annotations
Aspect: biological process
Evidence codes: IBA biological aspect of ancestor; IDA direct assay; IEA electronic annotation; IMP mutant phenotype; ISO sequence orthology

Genes annotated directly (3):
- Hrc (histidine rich calcium binding protein): involved in, ISO
- Mrln (myoregulin): acts upstream of or within, IDA PMID:25640239; IMP (negatively regulates calcium ion import into sarcoplasmic reticulum) PMID:25640239
- Pln (phospholamban): involved in, IMP PMID:30299255; IBA; IEA; ISO

GO term: negative regulation of calcium ion import into sarcoplasmic reticulum
Any process that stops, prevents or reduces the frequency, rate or extent of calcium ion import into sarcoplasmic reticulum.
Identifier: GO:1902081
Synonyms: down regulation of calcium ion import into sarcoplasmic reticulum; down-regulation of calcium ion import into sarcoplasmic reticulum; downregulation of calcium ion import into sarcoplasmic reticulum
Parent terms: is a negative regulation of intracellular transport; is a negative regulation of calcium ion transport; is a regulation of calcium ion import into sarcoplasmic reticulum
Regulates: negatively regulates calcium ion import into sarcoplasmic reticulum
